decreased circulating estradiol level
Mus musculus, Mouse Genome Informatics, Mammalian Phenotype annotations of single-gene genotypes

less than the normal blood concentration of this most potent naturally occurring estrogen in mammals

Identifier: MP:0005181
Synonyms: decreased circulating oestradiol level; reduced circulating estradiol level; reduced circulating oestradiol level
Parent terms: is a decreased circulating estrogen level; is a abnormal circulating estradiol level

Genes whose perturbation gives this phenotype (31):
- Prlr (prolactin receptor): Prlr<tm1Cnp>/Prlr<tm1Cnp> PMID:9886812
- Tmco1 (transmembrane and coiled-coil domains 1): Tmco1<tm1Tsta>/Tmco1<tm1Tsta> PMID:29467381
- Tiparp (TCDD-inducible poly(ADP-ribose) polymerase): Tiparp<Gt(ROSA)79Sor>/Tiparp<Gt(ROSA)79Sor> PMID:19056881
- Abca1 (ATP-binding cassette, sub-family A member 1): Abca1<tm1Wpfl>/Abca1<tm1Wpfl> PMID:10980140
- Gnrhr (gonadotropin releasing hormone receptor): Gnrhr<Gt(181A6)Cmhd>/Gnrhr<Gt(181A6)Cmhd> PMID:20068010
- Esr1 (estrogen receptor 1 (alpha)): Esr1<tm1Ksk>/Esr1<tm1Ksk> PMID:17495854
- Inhba (inhibin beta-A): Inhba<tm1Zuk>/Inhba<tm2Zuk> PMID:10932194
- Kiss1r (KISS1 receptor): Kiss1r<tm1Coll>/Kiss1r<tm1Coll> PMID:14573733
- Nr2c2 (nuclear receptor subfamily 2, group C, member 2): Nr2c2<tm1Chc>/Nr2c2<tm1Chc> PMID:18174360
- Kdm5b (lysine demethylase 5B): Kdm5b<Gt(RRO123)Byg>/Kdm5b<Gt(RRO123)Byg> PMID:24802759
- Ggt1 (gamma-glutamyltransferase 1): Ggt1<tm1Zuk>/Ggt1<tm1Zuk> PMID:11089562
- Ddr2 (discoidin domain receptor family, member 2): Ddr2<slie>/Ddr2<slie> PMID:18483174
- Kdm3b (KDM3B lysine (K)-specific demethylase 3B): Kdm3b<tm1Jxu>/Kdm3b<tm1Jxu> PMID:25892958
- Lhcgr (luteinizing hormone/choriogonadotropin receptor): Lhcgr<tm1Zmlei>/Lhcgr<tm1Zmlei> PMID:11145749
- Sgpl1 (sphingosine phosphate lyase 1): Sgpl1<Gt(ROSA)78Sor>/Sgpl1<Gt(ROSA)78Sor> PMID:19056881
- Clock (clock circadian regulator): Clock<m1Jt>/Clock<m1Jt> PMID:15296754
- Pappa (pregnancy-associated plasma protein A): Pappa<tm1Cac>/Pappa<tm1Cac> PMID:20130263
- Lhb (luteinizing hormone beta): Lhb<tm1Kmr>/Lhb<tm1Kmr> PMID:15569941
- Gata4 (GATA binding protein 4): Gata4<tm1.2Wtp>/Gata4<+> PMID:21248289
- Irs2 (insulin receptor substrate 2): Irs2<tm1Mfw>/Irs2<tm1Mfw> PMID:11014193
- Ncoa3 (nuclear receptor coactivator 3): Ncoa3<tm1Jxu>/Ncoa3<tm1Jxu> PMID:10823921
- Nsmf (NMDA receptor synaptonuclear signaling and neuronal migration factor): Nsmf<tm1.2Mrkr>/Nsmf<tm1.2Mrkr> PMID:26977770
- Ghr (growth hormone receptor): Ghr<tm1Jjk>/Ghr<tm1Jjk> PMID:12297526
- Lhx9 (LIM homeobox protein 9): Lhx9<tm1Lmgd>/Lhx9<tm1Lmgd> PMID:10706291
- Uchl1 (ubiquitin carboxy-terminal hydrolase L1): Uchl1<tm1Dgen>/Uchl1<tm1Dgen> PMID:39667488
- Cpeb3 (cytoplasmic polyadenylation element binding protein 3): Cpeb3<em1Gaoxu>/Cpeb3<em1Gaoxu> PMID:34930897
- Kiss1 (KiSS-1 metastasis-suppressor): Kiss1<tm1Coll>/Kiss1<tm1Coll> PMID:17563351
- Fshr (follicle stimulating hormone receptor): Fshr<tm1Saco>/Fshr<tm1Saco> PMID:11089565; Fshr<tm1Saco>/Fshr<+> PMID:12193578
- Safb (scaffold attachment factor B): Safb<tm1So>/Safb<tm1So> PMID:15798188
- Prl (prolactin): Prl<tm1Hmn>/Prl<tm1Hmn> PMID:12399440
- Cyp19a1 (cytochrome P450, family 19, subfamily a, polypeptide 1): Cyp19a1<tm1Toda>/Cyp19a1<tm1Toda> PMID:11162635
